# peptidoglycan-based cell wall

Organism: Pseudomonas aeruginosa PAO1
Source: Gene Ontology annotations
Aspect: cellular component
Evidence codes: IEA electronic annotation

A protective structure outside the cytoplasmic membrane composed of peptidoglycan (also known as murein), a molecule made up of a glycan (sugar) backbone of repetitively alternating N-acetylglucosamine and N-acetylmuramic acid with short, attached, cross-linked peptide chains containing unusual amino acids. An example of this component is found in Escherichia coli.

Genes annotated directly (2):
- mrcB (penicillin-binding protein 1B): located in, IEA
- PA0378 (monofunctional biosynthetic peptidoglycan transglycosylase): located in, IEA

Further genes annotated to more specific terms (13):
alg44, ampD, ampDh2, ampDh3, ampG, kdsA, nqrE, PA0683, PA0938, PA4218, wzx, wzy, xcpY

Identifier: GO:0009274
Parent terms: is a cell wall
Child terms with annotated genes: Gram-negative-bacterium-type cell wall (13)
